skeletal muscle tissue development
Mus musculus, miEAA, miRPathDB GO Biological process mature

microRNAs (2):
mmu-miR-142a-5p, mmu-miR-2861
